Gene set: sarcoplasmic reticulum calcium ion transport
Species: Homo sapiens
Database: Harmonizome dataset GO Biological Process Annotations
Description: The directed movement of calcium ions (Ca2+) into, out of or within the sarcoplasmic reticulum. (Gene Ontology, GO_0070296)
Link: http://amigo.geneontology.org/amigo/term/GO:0070296
Set type: biological process
Association: gene-biological process associations from curated gene annotations
Measurement: association by literature curation

Genes (11):
ANK2, ATP2A2, CACNG1, CCL3, CCR5, FKBP1B, NOL3, RYR1, RYR2, SLN, TRDN
